GO term: sprouting angiogenesis
Species: Sus scrofa
Database: Gene Ontology annotations
Description: The extension of new blood vessels from existing vessels into avascular tissues, this process includes the specialization of endothelial cells into leading tip and stalk cells, proliferation and migration of the endothelial cells and cell adhesion resulting in angiogenic sprout fusion or lumen formation.
Identifier: GO:0002040
Parent terms: is a angiogenesis
Child terms with annotated genes: cell migration involved in sprouting angiogenesis (15); blood vessel endothelial cell proliferation involved in sprouting angiogenesis (1); endothelial tip cell fate specification (1)
Aspect: biological process
Evidence codes: IBA biological aspect of ancestor; IEA electronic annotation; ISS sequence or structural similarity

Genes annotated directly (3):
- LOXL2 (lysyl oxidase like 2): involved in, IBA; IEA
- NRP1 (neuropilin 1): involved in, IBA; IEA
- NAXE (NAD(P)HX epimerase): involved in, IEA; ISS

Genes annotated directly: involved in, IEA (11):
OTULIN PTK2B E2F7 ADGRA2 TEK THBS1 CDH13 E2F8 SEMA3E RSPO3 JMJD6

Genes annotated directly: involved in, IBA (8):
PGF, FLT1, VEGFD, VEGFC, VEGFB, RECK, VEGFA, FLT4

Further genes annotated to more specific terms (15):
- EPHB4 (EPH receptor B4)
- GREM1 (gremlin 1, DAN family BMP antagonist)
- MICALL1 (MICAL like 1)
- PIK3R3 (phosphoinositide-3-kinase regulatory subunit 3)
- EHD4 (EH domain containing 4)
- GPLD1 (glycosylphosphatidylinositol specific phospholipase D1)
- SLIT2 (slit guidance ligand 2)
- DLL1 (delta like canonical Notch ligand 1)
- NRARP (NOTCH regulated ankyrin repeat protein)
- SRF (serum response factor)
- ADTRP (androgen dependent TFPI regulating protein)
- EFNB2 (ephrin B2)
- ROBO1 (roundabout guidance receptor 1)
- CLEC14A (C-type lectin domain containing 14A)
- MIA3 (MIA SH3 domain ER export factor 3)
